# GOBP_POSITIVE_REGULATION_OF_INTERLEUKIN_2_PRODUCTION

Organism: Homo sapiens
Source: MSigDB 2026.2.Hs, GO biological process

positive regulation of interleukin-2 production

Members (40):
PSMA7, CARD11, DEFB124, SPTBN1, TRAF2, STOML2, CD80, PSMB9, CLEC7A, GLMN, PSMB3, PSMB4, CD4, PLCG2, PSMB1, CD86, MALT1, PSMB2, PSMB10, PSMA3, PSMA1, PSMA5, PDE4B, TRAF6, PSMA2,
IL1A, CD28, IRF4, PSMB8, IL1B, PRKD2, CCR2, PNP, PDE4D, PSMA4, RUNX1, PTPRC, PSMA6, MAP3K7, ANXA1

Exact source: GO:0032743
